Mcl1
Mus musculus, miEAA, miRTarBase mature

microRNAs (17):
mmu-miR-1251-5p, mmu-miR-17-5p, mmu-miR-181a-5p, mmu-miR-208a-3p, mmu-miR-208b-3p, mmu-miR-29a-3p, mmu-miR-29a-5p, mmu-miR-29b-3p, mmu-miR-29c-3p, mmu-miR-30e-5p, mmu-miR-3102-3p, mmu-miR-340-5p, mmu-miR-344f-3p, mmu-miR-425-5p, mmu-miR-499-5p, mmu-miR-669d-5p, mmu-miR-767
